Organism: Mus musculus
Source: TransmiR v3, ChIP-seq

Level 1: binding at a predicted promoter (19):
- mmu-let-7i
- mmu-mir-12192
- mmu-mir-12197
- mmu-mir-1291
- mmu-mir-1933
- mmu-mir-1934
- mmu-mir-1970b
- mmu-mir-3098
- mmu-mir-340
- mmu-mir-5106
- mmu-mir-6236
- mmu-mir-6345
- mmu-mir-6402
- mmu-mir-6902
- mmu-mir-701
- mmu-mir-7081
- mmu-mir-7082
- mmu-mir-8105
- mmu-mir-8109

Level 2: binding at a promoter supported by high-throughput data (55):
mmu-let-7a-1, mmu-let-7d, mmu-let-7f-1, mmu-mir-103-2, mmu-mir-106b, mmu-mir-1249, mmu-mir-1306, mmu-mir-151, mmu-mir-15b, mmu-mir-16-2, mmu-mir-1892, mmu-mir-1893, mmu-mir-1930, mmu-mir-1947, mmu-mir-25, mmu-mir-3058, mmu-mir-3062, mmu-mir-30d, mmu-mir-3112, mmu-mir-3473e, mmu-mir-3618, mmu-mir-5101, mmu-mir-5616, mmu-mir-574, mmu-mir-6374,
mmu-mir-6538, mmu-mir-687, mmu-mir-6911, mmu-mir-6914, mmu-mir-6915, mmu-mir-693, mmu-mir-6951, mmu-mir-6975, mmu-mir-6994, mmu-mir-700, mmu-mir-7003, mmu-mir-7008, mmu-mir-7036b, mmu-mir-7039, mmu-mir-7054, mmu-mir-7063, mmu-mir-7074, mmu-mir-7077, mmu-mir-7078, mmu-mir-7084, mmu-mir-7089, mmu-mir-7115, mmu-mir-7118, mmu-mir-719, mmu-mir-7652,
mmu-mir-7669, mmu-mir-7675, mmu-mir-7679, mmu-mir-8094, mmu-mir-93

Transcription factor: E2f3 (E2F transcription factor 3)
